base-excision repair (GO:0006284)
Caenorhabditis elegans, WormEnrichr library GO Biological Process AutoRIF Predicted zscore

Set type: genes predicted for the term from their co-expression with genes already linked to it

Genes (200):
hrpk-2, dnsn-1, drsh-1, memi-2, mcm-10, set-21, pig-1, rsa-2, clsp-1, snpc-1.2, cyk-4, ced-9, rga-3, bath-2, mut-7, fsn-1, isw-1, him-1, act-2, gld-3, W03C9.2, hcp-6, orc-1, duo-3, cdc-25.1,
pold-1, eri-1, glh-3, ztf-8, smc-6, mig-5, wdr-5.3, dog-1, icp-1, polq-1, tbp-1, egc-2, rmh-1, ani-2, set-5, T24D1.2, vrk-1, wee-1.3, psf-3, rbbp-5, secs-1, ifet-1, F07H5.10, smc-5, cdt-2,
F48A11.4, C50B6.3, tcab-1, lin-54, athp-2, mbtr-1, D2030.8, nmy-2, set-14, F56D2.2, ctf-4, ztf-1, smgl-2, C08H9.16, Y37E11AL.3, unc-59, Y50D4A.1, fcd-2, C50E3.5, asps-1, gei-14, rpb-3, smc-4, swah-1, npp-10,
hcp-4, cec-10, dom-3, snpc-4, ani-1, rae-1, knl-2, xpf-1, inx-22, gln-6, glp-1, thoc-2, bath-30, exo-1, klp-19, gei-6, C49F5.6, fbxa-206, lex-1, nefr-1, cpb-3, ints-7, sas-6, dna-2, scc-1,
sna-2, F46B6.5, msh-6, tim-1, aap-1, F26G1.1, Y43E12A.3, mrg-1, ctnb-1, ulp-1, F55H2.7, K09E3.7, lotr-1, orc-4, D1044.6, set-24, mre-11, rcor-1, tdpt-1, suds-3, Y119C1A.1, sumv-1, C08F8.3, msh-5, C16C8.12,
nop-1, F55A11.4, R119.1, wapl-1, brf-1, mes-4, nse-1, wago-1, fem-3, citk-2, usp-46, C13G5.2, gon-4, nse-4, swsn-7, sun-1, meg-2, hira-1, R06C7.2, ari-1.4, nyn-2, inx-14, mip-2, pola-1, C50F2.2,
ZK809.5, brc-1, F26A1.1, hop-1, mex-5, nasp-2, F52B5.2, F35G12.5, nfx-1, rpap-2, ced-2, rtel-1, spd-2, hpo-40, sas-5, chk-1, deps-1, zen-4, memi-1, zif-1, rfc-3, dscc-1, W05F2.6, cep-1, ccep-97,
ssup-72, oops-1, sin-3, Y50D4C.6, plk-1, sgo-1, jhdm-1, supr-1, mip-1, W06B4.1, trul-1, har-2, efl-1, rfc-1, rad-54.L, T13F2.6, F23D12.2, dsb-2, rad-51, usp-48, F57C9.4, H04D03.2, syp-5, hsr-9, daf-18
